NR6A1
Homo sapiens, miEAA, NPInter mature

microRNAs (45):
hsa-miR-96-3p hsa-miR-1305 hsa-miR-181c-3p hsa-miR-154-3p hsa-miR-181d-5p hsa-miR-3174 hsa-miR-448 hsa-miR-217-5p hsa-miR-548d-3p hsa-miR-340-3p hsa-miR-181b-5p hsa-miR-570-3p hsa-miR-548e-3p hsa-miR-181a-3p hsa-miR-3166 hsa-miR-647 hsa-miR-548c-3p hsa-miR-30c-1-3p hsa-miR-203a-3p hsa-miR-618 hsa-miR-548g-3p hsa-miR-20a-3p hsa-miR-548x-3p hsa-miR-3173-3p hsa-miR-4272
hsa-miR-33b-3p hsa-miR-3148 hsa-miR-4262 hsa-miR-653-5p hsa-miR-548a-3p hsa-miR-548t-5p hsa-miR-586 hsa-miR-1183 hsa-miR-604 hsa-miR-3170 hsa-miR-577 hsa-miR-1324 hsa-miR-377-3p hsa-miR-3065-3p hsa-miR-376c-3p hsa-miR-3121-3p hsa-miR-1972 hsa-miR-15a-3p hsa-miR-1294 hsa-miR-33a-3p
